Organism: Homo sapiens
Source: Enrichr library Virus-Host PPI P-HIPSTer 2020
Set type: human proteins that interact, or are predicted to interact, with a virus or viral protein
Resource: http://phipster.org/

Genes (489):
AAK1, ABL1, ABL2, ACVR1C, ACVR2B, ADCK1, ADCK2, ADCK5, ADGRG2, AKT1, AKT2, AKT3, ALK, ANKEF1, ANKK1, ANKRD55, AP2A1, APP, ARAF, ARHGAP20, ARHGAP23, ARHGAP32, ATM, ATP1B1, AURKA,
AURKB, BAG3, BARD1, BCCIP, BCR, BMPR1B, BMPR2, BMX, BRAF, BRCA1, BRSK1, BTK, BUB1B, CAB39, CAB39L, CABLES1, CABLES2, CAMK1, CAMK1D, CAMK2A, CAMK2B, CAMK2D, CAMKK1, CAMKK2, CAMKV,
CAPN1, CCNA2, CCNB1, CCNC, CCND1, CCND2, CCND3, CCNE1, CCNE2, CCNF, CCNG1, CCNI2, CCNL2, CCNP, CCNT1, CCNY, CCNYL1, CCNYL3, CD8A, CDK1, CDK10, CDK11A, CDK11B, CDK12, CDK13,
CDK14, CDK18, CDK2, CDK3, CDK4, CDK5, CDK5R1, CDK5R2, CDK7, CDK9, CDKL1, CDKL2, CDKL4, CDKN2A, CELSR1, CHEK1, CHEK2, CHUK, CILK1, CIT, CLK2, CLK4, CNPPD1, CNTD1, COBL,
COQ8A, CPNE7, CSK, CSNK1A1, CSNK1A1L, CSNK1D, CSNK1E, CSNK1G1, CSNK1G2, CSNK1G3, CSNK2A1, CSNK2A2, CSNK2A3, CSNK2B, CTDP1, CTNNB1, CTR9, CUL1, CUL3, DAAM1, DAPK1, DAPK2, DAPK3, DCLK1, DCLK2,
DDX3X, DENND5A, DIAPH1, DIPK1A, DIPK1B, DIPK2A, DYRK1A, DYRK1B, DYRK3, DYRK4, EGFR, EIF2AK2, EIF4A3, ELAVL1, EML5, EML6, ENAH, EP300, EPHA10, EPHA2, EPHA3, EPHA5, EPHA6, EPHB1, EPHB2,
EPHB4, EPN1, EPS15, ERBB2, ERBB3, ERN2, ESR1, EVL, EZR, FASLG, FES, FGFR2, FGR, FLT1, FN1, FRMPD2, FYN, GIN1, GLI1, GLIS3, GRB2, GRK1, GRK2, GRK4, GRK5,
GRK7, GSK3A, GSK3B, HCK, HDAC1, HGS, HIPK1, HIPK2, HIPK3, HIPK4, HNRNPA2B1, HOXB2, HSF5, HSP90AA1, HSPA4, HSPA8, IGF1R, IKBKB, IKBKE, ILK, INSR, IRAK1, IRAK4, IRS1, IRS2,
IRS4, ITGA4, ITK, ITPR3, JAK1, JAK2, JAK3, KALRN, KANK4, KAZALD1, KCNAB1, KDM1A, KSR2, LATS1, LATS2, LCK, LILRB1, LIMK1, LIMK2, LMTK3, LRRK1, LRRK2, LTK, LYN, MACF1,
MAK, MALT1, MAP2K1, MAP2K2, MAP2K3, MAP2K6, MAP2K7, MAP3K1, MAP3K10, MAP3K11, MAP3K14, MAP3K19, MAP3K2, MAP3K3, MAP3K4, MAP3K5, MAP3K6, MAP3K7, MAP3K8, MAP4K1, MAP4K2, MAP4K3, MAP4K4, MAPK1, MAPK11,
MAPK12, MAPK14, MAPK15, MAPK3, MAPK4, MAPK6, MAPK7, MAPK8, MAPK8IP1, MAPK8IP3, MAPKAPK2, MAPKAPK3, MAPKAPK5, MARK2, MARK3, MARK4, MAST3, MAST4, MATK, MINK1, MKNK2, MMS19, MOK, MSN, MUSK,
MYC, MYH9, MYLK, MYLK2, MYLK3, MYLK4, NCAM2, NDUFA9, NEK10, NEK3, NEK4, NEK5, NEK6, NEK7, NEK8, NEK9, NFKB1, NIM1K, NLK, NOTCH1, NPR1, NRBP1, NRBP2, NUAK1, OXSR1,
PAAF1, PAICS, PAK1, PAK2, PAK3, PAK4, PAK6, PBK, PCK1, PCLO, PDE4D, PDGFRA, PDGFRB, PDIK1L, PDPK1, PDPK2P, PFAS, PFKFB1, PHKG1, PHKG2, PIM1, PIM3, PKDCC, PKM, PKMYT1,
PKN1, PKN2, PKN3, PLEKHA7, PLK1, PLK2, PLK3, PLK5, PLS3, PNCK, PPFIA4, PRKAA1, PRKAB1, PRKAB2, PRKACA, PRKACB, PRKAR1B, PRKAR2A, PRKAR2B, PRKCA, PRKCB, PRKCD, PRKCE, PRKCH, PRKCI,
PRKCQ, PRKCZ, PRKD1, PRKD2, PRKD3, PRKG1, PRKX, PRKY, PRSS3, PSKH1, PSKH2, PSMD4, PTK2, PTK2B, PTK7, PTPN7, PTPRR, PXK, RAB24, RAD23B, RAF1, RAPH1, RB1, RBL1, RBL2,
RBM24, RET, RIOK3, RIPK1, RNASEL, ROCK1, ROR1, RPL27A, RPS6KA1, RPS6KA2, RPS6KA3, RPS6KA4, RPS6KA5, RPS6KB1, RPS6KB2, RPS6KC1, RPS6KL1, RSKR, RUNX1T1, RYK, SBK1, SBK2, SBK3, SCYL1, SCYL2,
SCYL3, SFN, SGK1, SGK2, SGK3, SHANK3, SHF, SIK1, SIK3, SIRT1, SLK, SNCA, SNRK, SQSTM1, SRC, SRMS, SRPK1, SRPK2, SRSF1, SSH2, STAT1, STAT3, STK11, STK24, STK25,
STK26, STK3, STK31, STK32A, STK32B, STK32C, STK33, STK4, STK40, STKLD1, SUMO1, SUMO2, SYK, TAOK1, TAOK2, TAP2, TARS1, TBCK, TEC, TESK2, TEX14, TGFBR1, TLK1, TNIK, TNK1,
TNK2, TNNI3K, TP53, TP53RK, TRIB1, TRIB2, TRIB3, TRIM28, TSSK1B, TSSK2, TSSK3, TSSK4, TSSK6, TTBK1, TTBK2, TTN, UBC, UBD, UBR2, UIMC1, ULK2, ULK4, USP39, VARS1, VCAM1,
VCP, VRK1, VRK3, WASF1, WEE2, WNK2, WNK3, YES1, YWHAB, YWHAE, YWHAG, YWHAH, YWHAQ, YWHAZ

Gene list: Human betaherpesvirus 6B Phosphotransferase (gene: U69)
